Organism: Escherichia coli K-12
Source: Gene Ontology annotations
Aspect: molecular function
Evidence codes: IBA biological aspect of ancestor; IEA electronic annotation

Genes annotated directly (1):
- rnpA (RNase P protein component): enables, IEA; IBA

GO term: ribonuclease P activity
Catalysis of the endonucleolytic cleavage of RNA, removing 5' extra nucleotides from tRNA precursor.
Identifier: GO:0004526
Synonyms: RNase P; tRNA 5' leader endonuclease activity
Parent terms: is a tRNA-specific ribonuclease activity; is a RNA endonuclease activity producing 5'-phosphomonoesters, hydrolytic mechanism
